positive regulation of dendritic cell apoptotic process
Sus scrofa, Gene Ontology annotations

Any process that activates or increases the frequency, rate or extent of dendritic cell apoptotic process.

Identifier: GO:2000670
Parent terms: is a positive regulation of leukocyte apoptotic process; is a regulation of dendritic cell apoptotic process
Regulates: positively regulates dendritic cell apoptotic process
Aspect: biological process
Evidence codes: IEA electronic annotation

Genes annotated directly (1):
- RAPGEF2 (Rap guanine nucleotide exchange factor 2): involved in, IEA
